microRNA set: NONHSAG032981
Species: Homo sapiens
Database: miEAA, NPInter mature

microRNAs (9):
- hsa-miR-10a-3p
- hsa-miR-155-3p
- hsa-miR-186-3p
- hsa-miR-190a-5p
- hsa-miR-190b-5p
- hsa-miR-219a-5p
- hsa-miR-299-3p
- hsa-miR-361-3p
- hsa-miR-4782-5p
